CMC2 (Homo sapiens): relations recorded in curated interaction databases

CMC2 interacts with C1orf216 (IntAct/BioGRID) [PMID 32296183]; COQ9 (BioGRID) [PMID 27499296]; COX5B (BioGRID) [PMID 33961781]; CTNNA3 (IntAct/BioGRID) [PMID 32296183]; EP300 (BioGRID) [PMID 33742100]; FZR1 (BioGRID) [PMID 33306668]; HNF1A (BIND) [PMID 14988562]; HNF4A (BIND) [PMID 14988562]; ISX (BioGRID) [PMID 33961781]; PLGRKT (IntAct/BioGRID) [PMID 29568061]; RBX1 (BioGRID) [PMID 30349055]; RNF4 (BioGRID) [PMID 29180619]; RYBP (BioGRID) [PMID 34316702]; SCO1 (IntAct/BioGRID) [PMID 29568061]; SFXN1 (IntAct/BioGRID) [PMID 29568061]; TNIP2 (BioGRID) [PMID 27609421]; TRIM25 (BioGRID) [PMID 29117863]; VHL (BioGRID) [PMID 21942715]; ZCCHC9 (BioGRID) [PMID 33961781]; ZRANB1 (BioGRID) [PMID 35944360].